Organism: Homo sapiens
Source: Gene Ontology annotations
Aspect: biological process
Evidence codes: IBA biological aspect of ancestor; IDA direct assay; IEA electronic annotation; IMP mutant phenotype; ISS sequence or structural similarity; NAS non-traceable author statement

Genes annotated directly (21):
- FIGNL1 (fidgetin like 1): involved in, ISS
- MYH6 (myosin heavy chain 6): involved in, IDA PMID:15621050
- MYH8 (myosin heavy chain 8): involved in, IMP PMID:17041932
- CLPX (caseinolytic mitochondrial matrix peptidase chaperone subunit X): involved in, IDA PMID:22710082
- BAD (BCL2 associated agonist of cell death): involved in, ISS
- MYH3 (myosin heavy chain 3): involved in, IMP PMID:16642020
- MYH4 (myosin heavy chain 4): involved in, NAS PMID:10388558
- AK4 (adenylate kinase 4): involved in, IDA PMID:19766732; IEA
- HSPA1B (heat shock protein family A (Hsp70) member 1B): involved in, IDA PMID:23921388; IEA
- OLA1 (Obg like ATPase 1): involved in, IDA PMID:17430889
- ATP1A2 (ATPase Na+/K+ transporting subunit alpha 2): involved in, IMP PMID:23954377
- CTNS (cystinosin, lysosomal cystine transporter): involved in, IMP PMID:16439594
- NT5E (5'-nucleotidase ecto): involved in, IDA PMID:25644539
- ENPP3 (ectonucleotide pyrophosphatase/phosphodiesterase 3): involved in, IDA PMID:29717535; IEA
- NADK (NAD kinase): involved in, NAS PMID:11594753
- MYH7 (myosin heavy chain 7): involved in, IDA PMID:15621050
- ATP1B1 (ATPase Na+/K+ transporting subunit beta 1): involved in, IDA PMID:23954377
- HSPA1A (heat shock protein family A (Hsp70) member 1A): involved in, IDA PMID:23921388; IEA
- ABCC6 (ATP binding cassette subfamily C member 6): involved in, IDA PMID:28592560
- HSPA8 (heat shock protein family A (Hsp70) member 8): involved in, IDA PMID:23921388; IEA
- ENPP1 (ectonucleotide pyrophosphatase/phosphodiesterase 1): involved in, IDA PMID:25644539; ISS; IBA

Genes annotated directly: involved in, IEA (12):
AK1 AK2 AK4P3 AK5 AMPD2 AMPD3 ATP5F1A ATP5F1B ATP6V1A ATP6V1B1 ATP6V1B2 VCP

Further genes annotated to more specific terms (118):
- ADPGK (ADP dependent glucokinase)
- ALDOA (aldolase, fructose-bisphosphate A)
- ALDOB (aldolase, fructose-bisphosphate B)
- ALDOC (aldolase, fructose-bisphosphate C)
- ATP5F1C (ATP synthase F1 subunit gamma)
- ATP5F1D (ATP synthase F1 subunit delta)
- ATP5F1E (ATP synthase F1 subunit epsilon)
- ATP5F1EP2 (ATP synthase F1 subunit epsilon pseudogene 2)
- ATP5MC1 (ATP synthase membrane subunit c locus 1)
- ATP5MC2 (ATP synthase membrane subunit c locus 2)
- ATP5MC3 (ATP synthase membrane subunit c locus 3)
- ATP5ME (ATP synthase membrane subunit e)
- ATP5MF (ATP synthase membrane subunit f)
- ATP5MG (ATP synthase membrane subunit g)
- ATP5MGL (ATP synthase membrane subunit g like)
- ATP5MJ (ATP synthase membrane subunit j)
- ATP5MK (ATP synthase membrane subunit k)
- ATP5PB (ATP synthase peripheral stalk-membrane subunit b)
- ATP5PD (ATP synthase peripheral stalk subunit d)
- ATP5PF (ATP synthase peripheral stalk subunit F6)
- ATP5PO (ATP synthase peripheral stalk subunit OSCP)
- ATP6V0C (ATPase H+ transporting V0 subunit c)
- BPGM (bisphosphoglycerate mutase)
- COX11 (cytochrome c oxidase copper chaperone COX11)
- ENO1 (enolase 1)
- ENO2 (enolase 2)
- ENO3 (enolase 3)
- ENO4 (enolase 4)
- FOXK1 (forkhead box K1)
- FOXK2 (forkhead box K2)
- GAPDH (glyceraldehyde-3-phosphate dehydrogenase)
- GAPDHS (glyceraldehyde-3-phosphate dehydrogenase, spermatogenic)
- GCK (glucokinase)
- GPI (glucose-6-phosphate isomerase)
- HK1 (hexokinase 1)
- HK2 (hexokinase 2)
- HK3 (hexokinase 3)
- HKDC1 (hexokinase domain containing 1)
- LDHA (lactate dehydrogenase A)
- LDHC (lactate dehydrogenase C)
- MIMS2 (mitochondrial inner membrane structural 2)
- MT-ATP6 (mitochondrially encoded ATP synthase 6)
- MT-ATP8 (mitochondrially encoded ATP synthase 8)
- MT-ND1 (mitochondrially encoded NADH dehydrogenase 1)
- MT-ND2 (mitochondrially encoded NADH dehydrogenase 2)
- MT-ND3 (mitochondrially encoded NADH dehydrogenase 3)
- MT-ND4 (mitochondrially encoded NADH dehydrogenase 4)
- MT-ND4L (mitochondrially encoded NADH 4L dehydrogenase)
- MT-ND5 (mitochondrially encoded NADH dehydrogenase 5)
- MT-ND6 (mitochondrially encoded NADH dehydrogenase 6)
- NDUFA1 (NADH:ubiquinone oxidoreductase subunit A1)
- NDUFA10 (NADH:ubiquinone oxidoreductase subunit A10)
- NDUFA11 (NADH:ubiquinone oxidoreductase subunit A11)
- NDUFA12 (NADH:ubiquinone oxidoreductase subunit A12)
- NDUFA13 (NADH:ubiquinone oxidoreductase subunit A13)
- NDUFA2 (NADH:ubiquinone oxidoreductase subunit A2)
- NDUFA3 (NADH:ubiquinone oxidoreductase subunit A3)
- NDUFA5 (NADH:ubiquinone oxidoreductase subunit A5)
- NDUFA6 (NADH:ubiquinone oxidoreductase subunit A6)
- NDUFA7 (NADH:ubiquinone oxidoreductase subunit A7)
- NDUFA8 (NADH:ubiquinone oxidoreductase subunit A8)
- NDUFA9 (NADH:ubiquinone oxidoreductase subunit A9)
- NDUFAB1 (NADH:ubiquinone oxidoreductase subunit AB1)
- NDUFB1 (NADH:ubiquinone oxidoreductase subunit B1)
- NDUFB10 (NADH:ubiquinone oxidoreductase subunit B10)
- NDUFB11 (NADH:ubiquinone oxidoreductase subunit B11)
- NDUFB2 (NADH:ubiquinone oxidoreductase subunit B2)
- NDUFB3 (NADH:ubiquinone oxidoreductase subunit B3)
- NDUFB4 (NADH:ubiquinone oxidoreductase subunit B4)
- NDUFB5 (NADH:ubiquinone oxidoreductase subunit B5)
- NDUFB6 (NADH:ubiquinone oxidoreductase subunit B6)
- NDUFB7 (NADH:ubiquinone oxidoreductase subunit B7)
- NDUFB8 (NADH:ubiquinone oxidoreductase subunit B8)
- NDUFB9 (NADH:ubiquinone oxidoreductase subunit B9)
- NDUFC1 (NADH:ubiquinone oxidoreductase subunit C1)
- NDUFC2 (NADH:ubiquinone oxidoreductase subunit C2)
- NDUFS1 (NADH:ubiquinone oxidoreductase core subunit S1)
- NDUFS2 (NADH:ubiquinone oxidoreductase core subunit S2)
- NDUFS3 (NADH:ubiquinone oxidoreductase core subunit S3)
- NDUFS4 (NADH:ubiquinone oxidoreductase subunit S4)
- NDUFS5 (NADH:ubiquinone oxidoreductase subunit S5)
- NDUFS6 (NADH:ubiquinone oxidoreductase subunit S6)
- NDUFS7 (NADH:ubiquinone oxidoreductase core subunit S7)
- NDUFS8 (NADH:ubiquinone oxidoreductase core subunit S8)
- NDUFV1 (NADH:ubiquinone oxidoreductase core subunit V1)
- NDUFV2 (NADH:ubiquinone oxidoreductase core subunit V2)
- NDUFV3 (NADH:ubiquinone oxidoreductase subunit V3)
- NMNAT1 (nicotinamide nucleotide adenylyltransferase 1)
- NUDT2 (nudix hydrolase 2)
- NUDT5 (nudix hydrolase 5)
- PARG (poly(ADP-ribose) glycohydrolase)
- PARP1 (poly(ADP-ribose) polymerase 1)
- PFKFB1 (6-phosphofructo-2-kinase/fructose-2,6-biphosphatase 1)
- PFKFB2 (6-phosphofructo-2-kinase/fructose-2,6-biphosphatase 2)
- PFKFB3 (6-phosphofructo-2-kinase/fructose-2,6-biphosphatase 3)
- PFKFB4 (6-phosphofructo-2-kinase/fructose-2,6-biphosphatase 4)
- PFKL (phosphofructokinase, liver type)
- PFKM (phosphofructokinase, muscle)
- PFKP (phosphofructokinase, platelet)
- PGAM1 (phosphoglycerate mutase 1)
- PGAM2 (phosphoglycerate mutase 2)
- PGAM4 (phosphoglycerate mutase family member 4)
- PGK1 (phosphoglycerate kinase 1)
- PGK2 (phosphoglycerate kinase 2)
- PGM1 (phosphoglucomutase 1)
- PKLR (pyruvate kinase L/R)
- PKM (pyruvate kinase M1/2)
- PRKAG2 (protein kinase AMP-activated non-catalytic subunit gamma 2)
- SDHA (succinate dehydrogenase complex flavoprotein subunit A)
- SDHB (succinate dehydrogenase complex iron sulfur subunit B)
- SDHC (succinate dehydrogenase complex subunit C)
- SDHD (succinate dehydrogenase complex subunit D)
- SLC25A13 (solute carrier family 25 member 13)
- STOML2 (stomatin like 2)
- TGFB1 (transforming growth factor beta 1)
- TPI1 (triosephosphate isomerase 1)
- UCP2 (uncoupling protein 2)
- VPS9D1 (VPS9 domain containing 1)

GO term: ATP metabolic process
The chemical reactions and pathways involving ATP, adenosine triphosphate, a universally important coenzyme and enzyme regulator.
Identifier: GO:0046034
Synonyms: ATP metabolism
Parent terms: is a nucleoside triphosphate metabolic process; is a purine ribonucleotide metabolic process; is a purine ribonucleoside triphosphate metabolic process
Child terms with annotated genes: glycolytic process (37); ATP biosynthetic process (80); ATP generation from poly-ADP-D-ribose (4)
